# PMC6647091-13148 2019 697 MOESM5 ESM.xlsx-q 0 15 DM P 0 05 DE-UCSC RefGene Name DMPK

Organism: Homo sapiens
Source: Enrichr library Rummagene kinases
Set type: gene sets mined from supplementary tables of open-access papers
Resource: https://rummagene.com/

Genes (15):
ADAP1, ANKRD33B, CYP1B1, EDC3, LAMA3, LTBP2, MFHAS1, NPM1, PPP1R11, PRDM11, PRDX1, SLC39A7, SLC7A5, TMEM135, UBL3

Study: PMC6647091
